Organism: Homo sapiens
Source: miEAA, NPInter mature

microRNAs (1):
- hsa-miR-106a-3p

microRNA set: RP11-30L4.5
